Organism: Mus musculus
Source: CellMarker 2.0
Tissue: Colon
Condition: normal

Marker genes (5):
- Adgre1 (adhesion G protein-coupled receptor E1): experiment (PMID 31772323)
- Cd63 (CD63 antigen): experiment (PMID 31772323)
- Cd68 (CD68 antigen): experiment (PMID 31772323)
- Cx3cr1 (C-X3-C motif chemokine receptor 1): experiment (PMID 31772323)
- Zeb2 (zinc finger E-box binding homeobox 2): experiment (PMID 31772323)

Cell type: Macrophage, Colon
Cell Ontology: CL:0000235
Papers: Commensal microbiota drive the functional diversification of colon macrophages. Mucosal immunology 2019 (PMID 31772323)
